Primrose Syndrome
Homo sapiens, Rat Genome Database disease ontology annotations

Identifier: DOID:9001681
Synonyms: ossified ear cartilages with mental deficiency, muscle wasting, and bony changes; PRIMS
Parent terms: is a intellectual disability; is a calcinosis; is a syndrome; is a auditory system disease; is a muscular atrophy; is a Multiple Abnormalities
Evidence codes: EXP inferred from experiment; IAGP association of genotype and phenotype

Genes annotated directly (2):
- CSRP3 (cysteine and glycine rich protein 3): IAGP from ClinVar PMID:25741868
- ZBTB20 (zinc finger and BTB domain containing 20): EXP from CTD PMID:25017102; IAGP from ClinVar; IAGP from OMIM; 3 more
